proteasome regulatory particle, base subcomplex
Arabidopsis thaliana, Gene Ontology annotations

The subcomplex of the proteasome regulatory particle that directly associates with the proteasome core complex.

Identifier: GO:0008540
Parent terms: is a protein-containing complex; part of proteasome regulatory particle
Aspect: cellular component
Evidence codes: IBA biological aspect of ancestor; IDA direct assay; IEA electronic annotation; TAS traceable author statement

Genes annotated directly (12):
- RPT1A (regulatory particle triple-A 1A): part of, IDA PMID:9741626; IBA; IEA
- RPN1B (26S proteasome regulatory subunit S2 1B): part of, TAS PMID:16169895; IBA; IEA
- RPT6A (regulatory particle triple-A ATPase 6A): part of, IDA PMID:9741626; IBA
- RPT3 (regulatory particle triple-A ATPase 3): part of, IDA PMID:9741626; IBA
- RPN10 (regulatory particle non-ATPase 10): part of, IDA PMID:9741626; IBA; IEA
- RPT4A (regulatory particle triple-A ATPase 4A): part of, IDA PMID:9741626; IBA
- RPT2a (regulatory particle AAA-ATPase 2A): part of, IDA PMID:9741626; IBA
- RPN1A (26S proteasome regulatory subunit S2 1A): part of, IDA PMID:9741626; IBA; IEA
- AT5G57950 (26S proteasome regulatory subunit): colocalizes with, IBA
- AT1G04810 (26S proteasome regulatory complex, non-ATPase subcomplex, Rpn2/Psmd1 subunit): part of, TAS PMID:9741626; IBA; IEA
- AT2G32730 (26S proteasome regulatory complex, non-ATPase subcomplex, Rpn2/Psmd1 subunit): part of, TAS PMID:9741626; IBA; IEA
- RPT5A (regulatory particle triple-A ATPase 5A): part of, IDA PMID:9741626; IBA

Genes annotated directly: part of, IBA (6):
AT1G45000, AT4G04180, AT1G53780, RPT5B, RPT2b, AT5G20000
